Organism: Sus scrofa
Source: Gene Ontology annotations
Aspect: biological process
Evidence codes: IEA electronic annotation

Genes annotated directly (1):
- ERBB4 (erb-b2 receptor tyrosine kinase 4): involved in, IEA

Further genes annotated to more specific terms (4):
ROBO1, ROBO2, SLIT2, WNT5A

GO term: olfactory bulb interneuron differentiation
The process in which a neuroblast acquires specialized features of an interneuron residing in the olfactory bulb.
Identifier: GO:0021889
Parent terms: is a central nervous system neuron differentiation; part of olfactory bulb development
Child terms with annotated genes: olfactory bulb interneuron development (4)
